NSMF
Homo sapiens, miEAA, miRTarBase mature

microRNAs (4):
- hsa-miR-222-3p
- hsa-miR-552-5p
- hsa-miR-324-5p
- hsa-miR-129-5p
